Organism: Homo sapiens
Source: Harmonizome dataset GO Biological Process Annotations 2023
Set type: biological process
Association: gene-biological process associations from curated gene annotations
Measurement: association by literature curation

Genes (20):
- TOLLIP (toll interacting protein)
- MAP3K7 (mitogen-activated protein kinase kinase kinase 7)
- TRAF6 (TNF receptor associated factor 6)
- PLCB1 (phospholipase C beta 1)
- IRAK2 (interleukin 1 receptor associated kinase 2)
- IKBKB (inhibitor of nuclear factor kappa B kinase subunit beta)
- EGR1 (early growth response 1)
- RPS6KA5 (ribosomal protein S6 kinase A5)
- IRAK1 (interleukin 1 receptor associated kinase 1)
- MYD88 (MYD88 innate immune signal transduction adaptor)
- IL1B (interleukin 1 beta)
- IRAK4 (interleukin 1 receptor associated kinase 4)
- IL1RAP (interleukin 1 receptor accessory protein)
- RELA (RELA proto-oncogene, NF-kB subunit)
- IRAK3 (interleukin 1 receptor associated kinase 3)
- MAPK3 (mitogen-activated protein kinase 3)
- IL1R1 (interleukin 1 receptor type 1)
- RPS6KA4 (ribosomal protein S6 kinase A4)
- TNIP2 (TNFAIP3 interacting protein 2)
- ST18 (ST18 C2H2C-type zinc finger transcription factor)

Gene set: interleukin-1-mediated signaling pathway
A series of molecular signals initiated by the binding of interleukin-1 to a receptor on the surface of a cell, and ending with regulation of a downstream cellular process, e.g. transcription. (Gene Ontology, GO_0070498)
Link: http://amigo.geneontology.org/amigo/term/GO_0070498
